PWWP2A
Homo sapiens, miEAA, miRTarBase mature

microRNAs (12):
- hsa-miR-2116-3p
- hsa-miR-615-3p
- hsa-miR-941
- hsa-miR-4713-5p
- hsa-miR-4695-3p
- hsa-miR-532-3p
- hsa-miR-6885-3p
- hsa-miR-150-5p
- hsa-miR-16-5p
- hsa-miR-6845-3p
- hsa-miR-15a-5p
- hsa-miR-493-5p
